Lrrc32
Mus musculus, miEAA, miRTarBase mature

microRNAs (5):
- mmu-miR-126a-5p
- mmu-miR-466d-5p
- mmu-miR-466i-5p
- mmu-miR-466k
- mmu-miR-466l-5p
